Organism: Homo sapiens
Source: Enrichr library Rummagene signatures
Set type: gene sets mined from supplementary tables of open-access papers
Resource: https://rummagene.com/

Labelled up (641):
SLC12A2, MOV10, CBFB, ITPRIPL2, EEIG1, ZNF91, IQCB1, PSG8, NABP1, PRKAA1, FRMD6, GNG2, SMURF1, SCARF2, FHL2, MXD1, VEGFA, DOP1B, ATP12A, STAMBPL1, FGF2, IFIH1, DTL, NEFL, RAB27B,
TMEM45B, ZNF451, NUP155, WFDC2, MAL2, CXCL6, PARM1, SPHK1, CD22, CFAP299, PTPRR, FRMD8, CHRNB1, HMGCS1, STK39, DPP7, CYFIP2, SOX4, VGLL4, CEACAM5, DLX1, TMEM87B, TCHH, PGAP6, CEACAM6,
SIGIRR, LHX1, LIPG, CASTOR1, DNER, TRAF1, FOSL1, PDK1, KCNK1, NPTX1, FAM219B, FBXO27, COL13A1, ROCK2, CCDC50, PHLDA1, MIGA1, MYH15, HOXB2, SLC20A1, BTG2, CACNA1G, TRIM9, SPRY4, MCM8,
DUSP5, UQCC6, SLAIN1, ARMCX1, ZNF729, LIF, KIFC2, PPARG, PRKCD, ADM, PTPDC1, GPR3, ANGPTL4, RASA1, PLAUR, PANX2, SEMA7A, IFI44, CTAGE8, HERPUD2, MAMDC2, ARID3A, NTSR1, AVL9, ENO2,
N4BP3, ATF3, MREG, IGFBP2, PLA2G4C, CNTNAP1, CLDND1, XDH, G0S2, GINM1, CMTM7, PEG10, OSBPL8, HOOK1, DCLK2, GAB2, SPRYD3, SLC46A3, SLC7A5, ARL8A, IL33R, LPAR1, CDH1, CHD1, CXCL1,
GRAMD2B, JDP2, AMPD3, PEX26, ODC1, ZDHHC21, ERRFI1, CD55, HBEGF, B3GNT3, LIMS1, WNT5B, CCL18, CHMP4C, FOXL1, SPAG1, CMC4, SCEL, EGLN3, SKIL, AMIGO2, KLF4, SPINT1, JRK, PLCD4,
ADAM8, FGF11, TOR4A, ATP13A2, RGMB, CENPK, PFKFB4, HOXB8, PLAGL2, IFT57, CCNE1, DRAP1, LRRN4, DSC2, ACOXL, DHRS1, CXCR4, SLC38A1, PLAAT3, LACC1, GRB7, DPM2, ANKRD33B, CD109, B3GALNT1,
ADAM17, IL6R, GOLGA7B, PSG6, L1CAM, NPAS2, UPK2, IFIT2, CXCL2, MARVELD2, AK4P3, RABGAP1, NLK, SORL1, PSG3, ATAD1, STC1, DTNA, TIPARP, VEGFC, METTL25B, ABCG2, ITPR3, MAP2K3, ST14,
SNRPA1, BZW1, SERPINB5, USP53, EDN2, MKX, BMF, CLDN16, SLC9A7, F13A1, KCNN4, CDC42EP3, B3GALT5, SOX9, PTPRH, SOWAHB, RICTOR, MAN1A1, P4HA1, ACVR2B, CXCL5, STRADB, MAP7, TNFAIP3, RHOD,
GCC2, KLRC2, NGEF, MME, CEACAM1, CDKN1A, RASA2, MTF2, ADM2, LAMB3, OFD1, MFGE8, CPEB1, SLC25A22, RTCA, PTGS2, DSP, RAP2B, PLAU, MN1, LAT2, DNAJC25-GNG10, IL18, PLEKHA1, AVEN,
TOMM34, CXCL16, RASEF, PDE4B, ITGB3, PPP1R3E, MFSD2A, VMO1, INA, E2F7, CACHD1, MIER2, IRF6, TGFA, TTC19, STMN3, FAXDC2, NDRG1, MMP14, RHEBL1, SGPP2, BNIP3, HOXB3, SUN3, UBE3C,
PADI1, HS3ST1, PTGER4, ANKEF1, JMJD1C, CDS1, SOCS2, ATP2B4, KLF10, MAGI1, AOX1, DDHD2, WFDC3, BSPRY, ACTN2, SPTB, RIMKLA, TIMP2, BIRC3, WDR45B, GADD45A, SMURF2, PLK3, NCS1, ZC3HAV1,
EAF1, TBC1D10A, ESRP1, RIGI, RASGRP3, UBASH3B, HACD4, ZEB2, P2RX4, ARID3B, SLC66A1, DUSP6, TMEM35B, TBC1D4, CLDN4, ATL1, ABCB10, IL7R, PLEKHA6, ZNF99, JAG1, NR4A2, BIRC2, PRICKLE1, MICU3,
CCND1, NFKB2, SACS, MOB1B, RAPH1, TLNRD1, PDGFB, MPZL3, CTAGE9, PISD, QPCT, CCNB1IP1, MDFI, TIFA, RASSF10, RBPMS2, AP1S3, CSF2, SYNGR3, PLEKHN1, RASSF2, OTUD6B, PARD6B, ANAPC16, SERPINB7,
RNF141, CCNG1, IBTK, MET, TRIB3, AKNAD1, TNFRSF11A, ZNF107, ADAM19, RNF217, SHANK3, EMB, ADCY1, PLIN2, STK35, EPS8, RPIA, ADORA2B, RAB3IP, FAM47E-STBD1, PMAIP1, PRDM8, ANTXR2, CHAC1, SERPINE2,
IL23A, FLCN, AHR, SQLE, DNTTIP1, SVIL, CPEB2, HAS3, GAB4, EIF5A2, TNFRSF10A, USP36, SACK1B, ACOX2, DUSP10, FAM47E, NEXN, CTSS, OSGIN2, PADI3, SLC3A2, NAV3, CENPV, CALD1, PHF7,
FA2H, GSN, SAV1, RAB39A, CTAGE4, MMP1, CMTM3, SPDEF, VAMP3, UPP1, KIF1A, ENTPD6, NEDD9, GJB2, WDR54, CCDC68, SPRY2, AK4, ASNS, CORO2B, MCTP1, ITGA2, KYNU, TTC9, RPS6KA6,
SEL1L3, ESRP2, TMBIM6, HID1, SMC5, TMEM170A, CDCP1, CLDN1, IFI27, CPNE7, EPB41L5, REXO1, ENO3, KIF5C, PRSS22, KLF7, TRIB1, KRR1, IQCN, RAB39B, NDFIP2, DDAH1, CEACAM7, MCRIP1, ZDHHC18,
SEC14L2, PAPPA, WASF2, CNNM1, MYO5B, SESN2, CCL3L3, PRR15, PXDN, HMGA1, IL31RA, TNFRSF21, TNFRSF10D, RUBCN, MASTL, HDAC9, TNFRSF1B, RAD9B, ADRA1B, TNNC2, ERN1, KLRC4, PSG4, RBMS1, P4HA2,
FNIP1, MTAP, FAM135A, MAP3K9, PSAT1, LAMC2, SLC4A7, SNX21, MOB1A, ALDH1A3, PIM1, GCH1, TMEM158, MIA2, CTAGE15, SDC1, CDC42SE1, PSG9, BMP4, REPS2, GALNT7, IFI27L1, SLC38A4, ZNF136, R3HDM4,
UBR4, PIP4K2C, IFI27L2, ELK3, CCL3L1, ZNF208, CYSTM1, MROH1, SLC38A2, ETV5, CTAGE6, PADI2, RFK, GCLC, HSD17B12, ZBTB21, SP6, ZC3H10, SYTL2, RIT1, ELOVL7, SAMD8, RNF128, EREG, CCNJ,
GFPT1, FRMD8P1, MIMS1, BRCA2, PON3, AREG, ZC3HAV1L, LURAP1L, TEP1, SLC20A2, HECA, MAP1B, HSF2BP, KATNAL1, COMMD2, MTARC1, SEC61G, ARL4C, RRAD, DICER1, BIK, ARHGAP24, LTBP1, TNFRSF10B, SPP1,
HTR1B, NT5DC3, STX3, ERO1A, ITGB5, MYBPH, IL24, FUT4, CAV2, ELL2, MAFG, PSG1, FOXD1, AGO2, CDC25A, DCK, ORAI3, STC2, DNAH14, UACA, ZNF281, GJB3, TNFRSF10C, NT5E, STK4,
HEY1, CMTM4, WNT7A, ARF6, SMIM29, PPFIA4, DUSP4, BMAL2, ST3GAL6, FEM1C, HOXB5, UBE2R2, RAB11FIP2, AMOT, WDR4, KCNMA1, IFT81, CAMSAP3, ANKRD46, SPAG4, TRIM36, FMNL2, CCL3, POPDC1, SLC35G2,
CREB5, RAB38, IRAK2, PRODH, FAM43A, MARCKS, MTHFD1L, TENT4B, EPCAM, MYO5C, PSG7, SREK1IP1, KLHL5, SHH, ZNF292, DDIT4, MAPK13, EPB41L4B, ARL14, CTAGE1, PIP4P2, SLC4A5, ROBO4, XKR8, CXCL3,
KDF1, SPRED3, MERTK, OCLN, ARPC1B, RGS14, SYNGR2, SCML2, ZDHHC23, TET3, PRTG, DNAJC25, HMGA2, LOX, CH25H, MAB21L4

Set: PMC7064337-elife-51373-supp2.xlsx-652 Genes up-regulated-List Of 652 Genes Up-Regulated After PHF19 KD
Study: PMC7064337
